postsynaptic cytosol
Rattus norvegicus, Gene Ontology annotations

The region of the cytosol consisting of all cytosol that is part of the postsynapse.

Identifier: GO:0099524
Parent terms: is a cytosol; part of postsynapse
Aspect: cellular component
Evidence codes: IDA direct assay; IEA electronic annotation; IEP expression pattern; IMP mutant phenotype; ISO sequence orthology; NAS non-traceable author statement

Genes annotated directly (28):
- AABR07013776.1: located in, IEA
- Calm1 (calmodulin 1): is active in, IDA (part of Schaffer collateral - CA1 synapse) PMID:22848456; NAS (part of Schaffer collateral - CA1 synapse) PMID:22848456 | located in, IEA
- Ogt (O-linked N-acetylglucosamine (GlcNAc) transferase): is active in, IDA (part of glutamatergic synapse; part of cerebellum) PMID:12618343; IDA (part of cerebellar granule cell to Purkinje cell synapse) PMID:12618343
- Pten (phosphatase and tensin homolog): is active in, IDA (part of hippocampal formation) PMID:26780512; IMP (part of hippocampal formation) PMID:26780512
- Sumo3 (small ubiquitin-like modifier 3): is active in, IEA
- Kif5b (kinesin family member 5B): is active in, IDA (part of cerebral cortex) PMID:20152113; IDA (part of hippocampal formation) PMID:20152113; ISO
- Mtor (mechanistic target of rapamycin kinase): is active in, IDA (part of glutamatergic synapse; part of hippocampal formation) PMID:11756682
- Hnrnpa2b1 (heterogeneous nuclear ribonucleoprotein A2/B1): is active in, IDA (part of glutamatergic synapse; part of hippocampal formation) PMID:25286195; IEP (part of glutamatergic synapse; part of hippocampal formation) PMID:25286195
- Eif4ebp1 (eukaryotic translation initiation factor 4E binding protein 1): is active in, IDA (part of glutamatergic synapse; part of hippocampal formation) PMID:11756682
- Kif5c (kinesin family member 5C): is active in, IDA (part of GABA-ergic synapse; part of spinal cord) PMID:20152113; IDA (part of GABA-ergic synapse; part of hippocampal formation) PMID:20152113
- Syt1 (synaptotagmin 1): is active in, IDA (part of hippocampal formation) PMID:28686803
- Ncs1 (neuronal calcium sensor 1): is active in, IDA (part of calyx of Held) PMID:11910115
- Calm2 (calmodulin 2): is active in, IDA (part of Schaffer collateral - CA1 synapse) PMID:22848456; NAS (part of Schaffer collateral - CA1 synapse) PMID:22848456 | located in, IEA
- Prkcd (protein kinase C, delta): is active in, IDA (part of dorsal plus ventral thalamus) PMID:8263228
- Vamp2 (vesicle-associated membrane protein 2): is active in, IDA (part of hippocampal formation) PMID:26488171
- Camk2g (calcium/calmodulin-dependent protein kinase II gamma): is active in, IDA (part of glutamatergic synapse; part of hippocampal formation) PMID:35290589
- Aldoc (aldolase, fructose-bisphosphate C): is active in, IDA (part of cerebellum) PMID:9570792
- Prkcg (protein kinase C, gamma): is active in, IDA (part of hippocampal formation) PMID:2202488
- Calm3 (calmodulin 3): is active in, IDA (part of Schaffer collateral - CA1 synapse) PMID:22848456; NAS (part of Schaffer collateral - CA1 synapse) PMID:22848456 | located in, IEA
- Rims3 (regulating synaptic membrane exocytosis 3): is active in, IDA (part of cerebellum) PMID:17534942; IDA (part of spinal cord) PMID:17534942; IDA (part of hippocampal formation) PMID:17534942
- Camk2a (calcium/calmodulin-dependent protein kinase II alpha): is active in, IDA (part of glutamatergic synapse; part of hippocampal formation) PMID:17957478
- Fmr1 (fragile X messenger ribonucleoprotein 1): is active in, IDA (part of Schaffer collateral - CA1 synapse) PMID:9144248; IDA (part of glutamatergic synapse; part of cerebral cortex) PMID:9144248
- Dag1 (dystroglycan 1): is active in, IDA (part of glutamatergic synapse; part of retina) PMID:9446825
- Hap1 (huntingtin-associated protein 1): is active in, IDA (part of brain) PMID:9742138
- Baiap2 (BAR/IMD domain containing adaptor protein 2): is active in, IDA (part of glutamatergic synapse; part of hippocampal formation) PMID:15673667
- Calb1 (calbindin 1): is active in, IDA (part of calyx of Held) PMID:15355314
- Eif4e (eukaryotic translation initiation factor 4E): is active in, IDA (part of glutamatergic synapse; part of hippocampal formation) PMID:11756682
- Gda (guanine deaminase): is active in, IDA PMID:10595517; IMP PMID:10595517

Genes annotated directly: is active in, ISO (20):
- Camk2d (calcium/calmodulin-dependent protein kinase II delta)
- Dbn1 (drebrin 1)
- Fabp5 (fatty acid binding protein 5)
- Fbxo45 (F-box protein 45)
- Fus (Fus RNA binding protein)
- Homer1 (homer scaffold protein 1)
- Htt (huntingtin)
- Kif5a (kinesin family member 5A)
- Nedd4 (NEDD4 E3 ubiquitin protein ligase)
- Pias3 (protein inhibitor of activated STAT, 3)
- Pin1 (peptidylprolyl cis/trans isomerase, NIMA-interacting 1)
- Plcb3 (phospholipase C beta 3)
- Senp5 (SUMO specific peptidase 5)
- Senp6 (SUMO specific peptidase 6)
- Senp7 (SUMO specific peptidase 7)
- Sumo1 (small ubiquitin-like modifier 1)
- Sumo2 (small ubiquitin-like modifier 2)
- Tnk2 (tyrosine kinase, non-receptor, 2)
- Ube2i (ubiquitin-conjugating enzyme E2I)
- Ube3a (ubiquitin protein ligase E3A)

Genes annotated directly: is active in, IEA; ISO (4):
- Gnaq (G protein subunit alpha q)
- Pias1 (protein inhibitor of activated STAT, 1)
- Plcb1 (phospholipase C beta 1)
- Senp1 (SUMO specific peptidase 1)
